Organism: Homo sapiens
Source: Gene Ontology annotations
Aspect: biological process
Evidence codes: IDA direct assay

Genes annotated directly (2):
- TNFRSF8 (TNF receptor superfamily member 8): involved in, IDA PMID:16108830
- HLA-E (major histocompatibility complex, class I, E): involved in, IDA PMID:25631937

GO term: positive regulation of TRAIL production
Any process that activates or increases the frequency, rate, or extent of TRAIL production.
Identifier: GO:0032759
Synonyms: up regulation of TRAIL production; up-regulation of TRAIL production; upregulation of TRAIL production
Parent terms: is a regulation of TRAIL production; is a positive regulation of tumor necrosis factor superfamily cytokine production
Regulates: positively regulates TRAIL production
